Organism: Homo sapiens
Source: Harmonizome dataset WikiPathways Pathways 2024
Set type: pathway
Association: protein-pathway associations from curated pathways
Measurement: association by literature curation

Genes (14):
ALDH1A1 ALDOB FBP1 G6PC1 GLYCTK GPI HK1 KHK PFKL PGM1 SLC2A2 SLC5A1 SORD TPI1

Gene list: Disorders of fructose metabolism
Link: https://www.wikipathways.org/pathways/WP5178.html
